Gene set: neck
Species: Homo sapiens
Database: Harmonizome dataset GeneRIF Biological Term Annotations
Description: Part of the dendritic spine that connects the dendritic shaft to the head of the dendritic spine. (Gene Ontology, GO_0044326)
Set type: biological term
Association: gene-biological term associations from literature-supported statements describing functions of genes
Measurement: association by literature curation

Genes (557):
ABCC1 ABCC10 ACKR3 ADAM17 ADH1B ADH1C ADIPOQ ADIPOR1 ADRB2 AGRN AHSG AKR1C3 AKT1 AKT3 ALCAM ALDH1A1 ALDH2 ANO1 ANPEP APEX1 APOE AQP9 AR ARG1 ARG2
ARHGEF12 ART1 ASS1 ATF2 ATP2A2 ATP2A3 AURKA BAX BBC3 BCL11B BCL2 BCL2L1 BCL6 BDKRB2 BGLAP BHMT BIRC2 BIRC5 BMI1 BMP4 BRAF BRCA1 BRCA2 BSG CA9
CAMK2A CAMP CASP3 CASP8 CAST CAV1 CCL2 CCN2 CCND1 CCNE1 CCNL1 CCR5 CCR7 CD209 CD34 CD4 CD40 CD40LG CD44 CD5 CD74 CD82 CDC25A CDC42 CDH1
CDKN1A CDKN1B CDKN2A CDKN2B CEBPA CFLAR CHEK2 CHGA CHI3L1 CIITA CKAP5 CLCN7 CLEC2D CLEC4M CLPTM1L CLU COL18A1 COL1A1 COL1A2 COMT CP CRNKL1 CRP CRTAP CRYAB
CSF1 CSF2 CSF3 CSMD1 CSPG4 CTAG1B CTDSPL CTLA4 CTNNB1 CTSD CTSK CTTN CXCL12 CXCL8 CXCR4 CYP1A1 CYP1A2 CYP1B1 CYP24A1 CYP2A13 CYP2A6 CYP2C9 CYP2D6 CYP2E1 DAPK1
DAXX DDC DDIT4 DELEC1 DICER1 DIO2 DKK1 DKK3 DNMT3B DOK1 DPYD DSG1 DSG3 DUSP1 DYT13 E2F1 E2F2 EBAG9 EBF3 EFNA1 EFNB1 EGF EGFR EGLN1 EHMT1
EIF4E EIF6 ENG ENO1 ENPEP EPAS1 EPHA2 EPHB4 EPHX1 EPO EPOR ERAP1 ERBB2 ERBB3 ERCC1 ERCC2 ERCC4 ERG ESR1 ESR2 EZH2 F2R FADD FANCC FAS
FASLG FASN FBXW7 FCGR3A FCN1 FERMT1 FGF2 FGF21 FGFR1 FGFR3 FGFR4 FHIT FLT1 FOXC2 FOXM1 FOXP3 FRZB FTO FURIN FXYD5 GALR1 GALR2 GEMIN2 GGPS1 GHRL
GJB2 GJB6 GLI1 GNAS GNG7 GPAA1 GPBAR1 GPD1L GPR87 GPX3 GRP GRPR GSTM1 GSTM3 GSTO1 GSTO2 GSTP1 GSTT1 H2AX HBEGF HECA HGF HIF1A HIF1AN HK2
HMGB1 HMOX1 HOXD10 HPSE HPSE2 HRAS HSPA1A HSPA5 HSPD1 HYAL1 IFI16 IFI27 IGF1 IGF1R IGFBP3 IGFBP5 IL10 IL13 IL18 IL1B IL2RA IL32 IL33 IL6 IL6ST
ING2 ING3 ING4 ING5 IRS1 IRX1 ISCU ITGA9 ITGAV ITGB1 ITLN1 JAG1 KCNH2 KDR KIF11 KIF15 KIF2B KIF5A KISS1 KLF4 KLRB1 KLRK1 KPNB1 KRAS KRT10
KRT18 KRT19 KTN1 LAMA3 LCT LDHA LEPR LGALS7 LHX3 LIMD1 LIN28B LMNA LOXL4 LRIG1 LRP5 LTF LYN MAGEA4 MAL MAPK1 MAPK14 MAPK8 MAPK9 MC1R MC4R
MCM2 MDK MDM2 MDM4 MET MGMT MIR101-1 MIR107 MIR125A MIR134 MIR137 MIR141 MIR146A MIR149 MIR196A2 MIR200C MIR203A MIR205 MIR21 MIR210 MIR211 MIR212 MIR27B MIR29A MIR29B1
MIR29C MIR302A MIR31 MIR34A MIR885 MKI67 MLH1 MME MMP1 MMP10 MMP12 MMP2 MMP3 MMP9 MRC2 MSH2 MST1R MTAP MTBP MTDH MTHFR MTOR MTR MTRR MUC1
MUC4 MUTYH MYBBP1A MYC NAE1 NANOG NAT1 NAT2 NBN NEDD9 NEFL NEIL1 NFKB1 NFYA NIBAN1 NINL NME1 NOD1 NOL4 NOS2 NOTCH1 NOX4 NPY NR1I2 NR3C1
OGFR OGG1 OLR1 PACSIN2 PAFAH1B3 PARP1 PAX8 PDCD6IP PIK3CA PIK3CG PIM1 PIN1 PKP1 PLCE1 PLEC PML POU5F1 PPARG PPARGC1A PPFIA1 PPIA PPP1R13L PPP1R9B PRAME PREP
PRKCA PRKCE PROM1 PTCH1 PTEN PTGES PTGS1 PTGS2 PTH PTK2B PTMA PTPN13 PTPRC PTPRS PTPRZ1 RAB25 RAC1 RAD51 RAD51C RAF1 RAN RAP1A RAP1GAP RARB RASSF1
RB1 RCHY1 RELA RET RFC1 RHOC RNASE3 ROBO1 RPL23 RPS6KA3 RUNX2 RUNX3 S100A2 S100A4 SBF1 SCIN SDHB SDHC SDHD SELL SEMA4D SERPINB13 SERPINB2 SERPINH1 SERTAD1
SET SFRP4 SFTPD SH3GL2 SH3KBP1 SIRT1 SIRT2 SIRT5 SIRT6 SIRT7 SKP2 SLC25A28 SLC2A1 SLC2A3 SLC5A8 SLC6A4 SLPI SMAD2 SMAD4 SMARCA2 SNAI1 SOCS1 SOCS3 SOD2 SOX2
SP3 SPECC1 SPHK1 SPINK5 SPP1 SRC SSB STAT1 STAT3 STAT5A STAT5B STK11 SUMO1 SUMO2 SUMO3 TALDO1 TAP1 TAX1BP1 TBX3 TCF21 TERT TES TEX10 TFAP2A TG
TGFA TGFB1 TGFBR1 TGFBR2 TGM3 TIAM1 TIMP1 TIMP2 TIMP3 TLR3 TLR4 TLR7 TMSB10 TNF TNFAIP2 TNFRSF10A TNFRSF11A TNFRSF11B TNFRSF4 TNFRSF9 TNFSF11 TOP2A TP53 TP53BP1 TP53I3
TP63 TP73 TPX2 TRA TRADD TRB TRPC6 TRPM7 TSHR TXNIP TYMS UBE2Q2 UGT1A1 UGT1A7 UMPS UROD VAV2 VDR VEGFA VHL VPS13B WNT16 WT1 WWOX XIAP
XRCC1 XRCC3 XRCC5 YAP1 YWHAZ ZFP36 ZNF195
